Organism: Homo sapiens
Source: Enrichr library Elsevier Pathway Collection
Set type: genes taking part in a curated pathway
Resource: http://www.transgene.ru/disease-pathways/

Genes (18):
- INSL3 (insulin like 3)
- ZNF215 (zinc finger protein 215)
- SMAD2 (SMAD family member 2)
- PTGDS (prostaglandin D2 synthase)
- HOXD13 (homeobox D13)
- HOXA11 (homeobox A11)
- HOXA13 (homeobox A13)
- ZNF214 (zinc finger protein 214)
- E2F1 (E2F transcription factor 1)
- WT1 (WT1 transcription factor)
- AMH (anti-Mullerian hormone)
- TGFB1 (transforming growth factor beta 1)
- AR (androgen receptor)
- SRSF10 (serine and arginine rich splicing factor 10)
- HOXA10 (homeobox A10)
- ESR1 (estrogen receptor 1)
- CASP3 (caspase 3)
- RXFP2 (relaxin family peptide receptor 2)

Gene set: Proteins Involved in Cryptorchidism
